Organism: Mus musculus
Source: DIANA-TarBase v9

Targets supported by HITS-CLIP (4):
- Ddx21 (DExD box helicase 21)
- Eef2 (eukaryotic translation elongation factor 2)
- Hspa4 (heat shock protein family A (Hsp70) member 4)
- Ube2d3 (ubiquitin-conjugating enzyme E2D 3)

Targets supported by qCLASH (1):
Ccdc50

microRNA: mmu-miR-1955-3p
